ZWINT (Homo sapiens): relations recorded in curated interaction databases

ZWINT interacts with AGRN (BioGRID) [PMID 29872149]; AMY1A (BioGRID) [PMID 33961781]; AMY1B (BioGRID) [PMID 33961781]; AMY1C (BioGRID) [PMID 33961781]; AP3S1 (IntAct/BioGRID) [PMID 26496610]; APEX1 (BioGRID) [PMID 28986522]; APP (BioGRID) [PMID 21832049]; ARHGAP32 (IntAct/BioGRID) [PMID 26496610]; ARPC5 (IntAct/BioGRID) [PMID 26496610]; ASTE1 (IntAct/BioGRID) [PMID 26496610]; BAIAP2L1 (IntAct/BioGRID) [PMID 26496610]; BCAS2 (IntAct/BioGRID) [PMID 32296183]; BECN1 (IntAct/BioGRID) [PMID 20562859, 22081109, 23478334]; BFSP1 (IntAct/BioGRID) [PMID 32296183, 33961781]; BORCS6 (BioGRID) [PMID 34079125]; BUB1 (IntAct/BioGRID) [PMID 20360068, 26496610]; BUB1B (IntAct/BioGRID) [PMID 16732327, 20360068]; CCDC14 (BioGRID) [PMID 24613305]; CCDC174 (IntAct/BioGRID) [PMID 26496610]; CCDC22 (IntAct/BioGRID) [PMID 28514442, 33961781]; CCHCR1 (IntAct/BioGRID) [PMID 32296183]; CCN1 (IntAct/BioGRID) [PMID 20360068]; CCNF (BioGRID) [PMID 33729478]; CDC20 (BioGRID) [PMID 31945194]; CDC37 (BioGRID) [PMID 16611982].
ZWINT interacts with CENPC (IntAct/BioGRID) [PMID 20360068]; CETN3 (IntAct) [PMID 15824131]; CFAP184 (BioGRID) [PMID 33961781]; CFTR (IntAct) [PMID 36012204]; CLU (BioGRID) [PMID 17974975]; CNBP (IntAct/BioGRID) [PMID 20360068]; COL1A2 (IntAct/BioGRID) [PMID 26496610]; DDX17 (IntAct/BioGRID) [PMID 20360068]; DDX5 (IntAct/BioGRID) [PMID 20360068]; DGCR8 (IntAct/BioGRID) [PMID 26496610]; DSN1 (BIND/IntAct/BioGRID/HPRD) [PMID 15502821, 15824131, 20360068, 24981860, 26186194, 26496610 and 3 more]; DUSP16 (BioGRID) [PMID 33961781]; EGLN3 (BioGRID) [PMID 26972000]; EIF2B3 (IntAct/BioGRID) [PMID 26496610]; EPB41L5 (IntAct/BioGRID) [PMID 26496610]; EXOC1 (IntAct/BioGRID) [PMID 28514442, 33961781]; FAM167A (IntAct/BioGRID) [PMID 28514442, 33961781]; FAM90A1 (IntAct/BioGRID) [PMID 32296183]; FBXO28 (BioGRID) [PMID 26186194]; GAS2L1 (HPRD) [PMID 15824131]; HNRNPA1 (IntAct/BioGRID) [PMID 26496610]; HNRNPF (IntAct/BioGRID) [PMID 20360068]; HNRNPH1 (IntAct/BioGRID) [PMID 20360068]; HSPA4 (BioGRID) [PMID 35271311]; IFT88 (IntAct/BioGRID) [PMID 26496610].
ZWINT interacts with ING1 (BioGRID) [PMID 33961781]; IPO4 (IntAct/BioGRID) [PMID 26496610]; KIFC3 (IntAct/BioGRID) [PMID 26496610]; KLF11 (IntAct) [PMID 32814053]; KNL1 (IntAct/BioGRID) [PMID 15824131, 17981135, 20360068, 21199919, 24981860, 26186194 and 3 more]; KRT37 (BioGRID) [PMID 33961781]; KRT38 (BioGRID) [PMID 33961781]; KRT75 (IntAct/BioGRID) [PMID 32296183]; KRT83 (BioGRID) [PMID 33961781]; LENG8 (IntAct/BioGRID) [PMID 26496610]; LIG4 (BioGRID) [PMID 22990118]; LMNB1 (IntAct/BioGRID) [PMID 20360068]; LTBR (IntAct/BioGRID) [PMID 26186194, 28514442, 33961781]; LYRM4 (IntAct/BioGRID) [PMID 26186194, 28514442, 33961781]; MAD2L1 (IntAct) [PMID 16732327]; MAFB (IntAct/BioGRID) [PMID 21988832]; MAP3K20 (IntAct/BioGRID) [PMID 26496610]; MDM2 (BioGRID) [PMID 34900978]; MED24 (IntAct/BioGRID) [PMID 26496610]; METTL1 (BioGRID) [PMID 33961781]; MIS12 (BIND/IntAct/BioGRID/HPRD) [PMID 15371340, 15502821, 15824131, 20360068, 21199919, 24981860 and 5 more]; MLF1 (IntAct/BioGRID) [PMID 26186194, 28514442, 33961781]; MRPL47 (BioGRID) [PMID 24981860]; MSGN1 (IntAct/BioGRID) [PMID 32296183]; MTMR6 (IntAct/BioGRID) [PMID 26186194, 27432908, 28514442, 33961781].
ZWINT interacts with NDC80 (IntAct/BioGRID/HPRD) [PMID 15824131, 16732327, 20360068, 25416956, 26186194, 26496610 and 3 more]; NEDD1 (BioGRID) [PMID 23443559]; NEFM (BioGRID) [PMID 34079125]; NEU2 (IntAct/BioGRID) [PMID 26186194, 28514442, 33961781]; NFS1 (IntAct/BioGRID) [PMID 26186194, 28514442, 33961781]; NPAS1 (BioGRID) [PMID 33961781]; NSL1 (IntAct/BioGRID/HPRD) [PMID 15824131, 20231385, 20360068, 21199919, 24981860, 26186194 and 3 more]; NUF2 (IntAct/BioGRID) [PMID 20360068, 26186194, 26496610, 28514442, 33961781]; NUP54 (IntAct/BioGRID) [PMID 32296183]; NUP58 (IntAct) [PMID 32814053]; PCOLCE2 (IntAct/BioGRID) [PMID 26186194, 28514442, 33961781]; PHAX (IntAct/BioGRID) [PMID 21900206]; PLBD2 (IntAct/BioGRID) [PMID 26496610]; PMF1 (IntAct/BioGRID) [PMID 15824131, 20360068, 24981860, 26186194, 26496610, 28514442 and 1 more]; PPA2 (IntAct/BioGRID) [PMID 26496610]; PPP1CA (IntAct) [PMID 20360068]; PPP1CC (IntAct/BioGRID) [PMID 28514442, 30344098, 33961781]; PURG (BioGRID) [PMID 24981860]; RABL6 (IntAct/BioGRID) [PMID 26496610]; RASIP1 (IntAct/BioGRID) [PMID 26496610]; RBM25 (IntAct/BioGRID) [PMID 26496610]; RCN1 (IntAct/BioGRID) [PMID 20360068]; RIN1 (IntAct/BioGRID) [PMID 26496610]; RRBP1 (IntAct/BioGRID) [PMID 20360068, 26186194, 28514442, 33961781]; S100A2 (BioGRID) [PMID 33961781].
ZWINT interacts with S100P (BioGRID) [PMID 33961781]; SCMH1 (IntAct/BioGRID) [PMID 26496610]; SLC25A19 (IntAct/BioGRID) [PMID 26496610]; SMG5 (BioGRID) [PMID 15824131]; SMTN (BioGRID) [PMID 20360068]; SNAP29 (IntAct/BioGRID) [PMID 20360068]; SPC24 (IntAct/BioGRID/HPRD) [PMID 15824131, 20360068, 24981860, 26186194, 26496610, 28514442 and 1 more]; SPC25 (IntAct/BioGRID) [PMID 20360068, 24981860, 26186194, 26496610, 28514442, 33961781]; SQOR (IntAct/BioGRID) [PMID 26496610]; SSR3 (IntAct/BioGRID) [PMID 26496610]; STX11 (IntAct/BioGRID) [PMID 28514442, 33961781]; STX18 (IntAct/BioGRID) [PMID 26186194, 28514442, 33961781]; STX19 (IntAct/BioGRID) [PMID 28514442, 33961781]; STX3 (IntAct/BioGRID) [PMID 26496610]; SUGP1 (IntAct/BioGRID) [PMID 26496610]; SYCE3 (IntAct/BioGRID) [PMID 28514442, 33961781]; TAF12 (IntAct/BioGRID) [PMID 26496610]; TCF12 (IntAct/BioGRID) [PMID 26496610]; THBS2 (IntAct/BioGRID) [PMID 28514442, 33961781]; TJAP1 (IntAct/BioGRID) [PMID 26496610]; TMEM126A (IntAct/BioGRID) [PMID 26496610]; TMPO (IntAct/BioGRID) [PMID 26496610]; TP53 (BioGRID) [PMID 23443559, 34900978]; TPST2 (BioGRID) [PMID 33961781]; TRIM17 (BioGRID) [PMID 22023800].
ZWINT interacts with TRIM28 (IntAct/BioGRID) [PMID 20360068]; TRIM34 (BioGRID) [PMID 33961781]; TRIM5 (IntAct/BioGRID) [PMID 20360068]; TRIM6-TRIM34 (BioGRID) [PMID 33961781]; TRIM67 (BioGRID) [PMID 36215168]; TSG101 (IntAct/BioGRID) [PMID 32296183]; TTBK2 (IntAct/BioGRID) [PMID 20360068]; TYW3 (IntAct/BioGRID) [PMID 26496610]; WHAMMP3 (BioGRID) [PMID 33961781]; YBEY (BioGRID) [PMID 24981860]; ZSWIM5 (BioGRID) [PMID 26496610]; ZSWIM6 (IntAct) [PMID 26496610]; ZW10 (IntAct/BioGRID/HPRD) [PMID 15485811, 15824131, 16732327].
ZWINT is in a complex with CBX5 (CORUM) [PMID 15502821]; DSN1 (CORUM) [PMID 15502821]; KNL1 (IntAct/CORUM) [PMID 14681455, 15824131, 21633384, 23418356]; MIS12 (CORUM) [PMID 15502821, 15824131]; NDC80 (CORUM) [PMID 15824131]; NSL1 (CORUM) [PMID 15502821]; PMF1 (CORUM) [PMID 15502821]; SPC24 (CORUM) [PMID 15824131].